Organism: Drosophila melanogaster
Source: Alliance of Genome Resources curated wild-type expression

Genes expressed here (5):
- DAT (Dopamine transporter): (adult stage, in situ reporter) PMID:29642019
- Ddc (Dopa decarboxylase): (adult stage, in situ reporter) PMID:20376353; (adult stage, in situ reporter) PMID:19837039; 2 more
- oc (ocelliless): (adult stage, immunohistochemistry) PMID:21999236
- ple (pale): (adult stage, in situ reporter) PMID:31112130; (adult stage, immunohistochemistry) PMID:19597562; 11 more
- Vmat (Vesicular monoamine transporter): (adult stage, in situ reporter) PMID:29642019

Structure: dopaminergic PPL2ab neuron
A dopaminergic neuron whose cell body is located in a cluster of approximately 6-7 cell bodies in the cortex of the posterior inferior lateral protocerebrum of the adult brain (Mao and Davis, 2009). Members of this group send processes to various parts of the brain: one group send processes to the calyx, the inferior portion of the lateral horn and broad areas in the middle superior medial protocerebrum; another group sends processes to the calyx, the entire lateral horn and broad areas of the middle superior protocerebrum; another subgroup innervates the lobula and broad protocerebral areas; and a final group innervates the posterior lateral protocerebrum.
Identifier: FBbt:00100220
Synonyms: adult dopaminergic PPL2p neuron; PPL neuron; PPL2ab; PPL2ab cluster neuron; protocerebral posteriolateral dopaminergic cluster neuron 2ab; protocerebral posterior lateral dopaminergic cluster neuron 2ab
Parent terms: is a supraesophageal ganglion neuron; is a anterior ectoderm derivative; is a primary neuron; is a adult dopaminergic neuron; is a adult CNS neuron; part of adult brain
